Organism: Macaca mulatta
Source: Gene Ontology annotations
Aspect: biological process
Evidence codes: IEA electronic annotation

Genes annotated directly (3):
- ACTG1 (actin gamma 1): involved in, IEA
- CDH5 (cadherin 5): involved in, IEA
- F11R (F11 receptor): involved in, IEA

GO term: protein localization to bicellular tight junction
A process in which a protein is transported to, or maintained in, a location within a bicellular tight junction.
Identifier: GO:1902396
Synonyms: protein localisation in tight junction; protein localisation to tight junction; protein localization in tight junction
Parent terms: is a protein localization to cell-cell junction
